Organism: Macaca mulatta
Source: Gene Ontology annotations
Aspect: cellular component
Evidence codes: IBA biological aspect of ancestor; IEA electronic annotation

Genes annotated directly (6):
- SNU13 (small nuclear ribonucleoprotein 13): part of, IEA; IBA
- NOP56 (NOP56 ribonucleoprotein): part of, IEA; IBA
- FBL (fibrillarin): part of, IEA; IBA
- FBLL1 (fibrillarin like 1): part of, IBA; IEA
- RRP9 (ribosomal RNA processing 9, U3 small nucleolar RNA binding protein): part of, IEA
- NOP58 (NOP58 ribonucleoprotein): part of, IBA; IEA

GO term: box C/D methylation guide snoRNP complex
A ribonucleoprotein complex containing a box C/D type RNA that is capable of ribose-2'-O-methylation of target RNAs. Box C/D type RNAs are widespread in eukaryotes and in Archaea, suggesting that an RNA-based guide mechanism for directing specific RNA 2'-O-ribose methylations was present in the common ancestor of Archaea and Eukarya.
Identifier: GO:0031428
Synonyms: box C/D snoRNP ribose 2'-O methylase complex
Parent terms: is a box C/D RNP complex
